Organism: Homo sapiens
Source: Harmonizome
curated annotations of genes with biological processes

## positive regulation of developmental pigmentation
Any process that increases the frequency, rate or extent of the developmental process that results in the deposition of coloring matter in an organism. (Gene Ontology, GO_0048087)
Genes: BLOC1S5, BLOC1S6, HPS4

## regulation of leukocyte mediated immunity
Any process that modulates the frequency, rate, or extent of leukocyte mediated immunity. (Gene Ontology, GO_0002703)
Genes: ICAM1

## mannose catabolic process
Genes: SLPI

## detection of muramyl dipeptide
The series of events in which a muramyl dipeptide stimulus is received by a cell and converted into a molecular signal. Muramyl dipeptide is derived from peptidoglycan. (Gene Ontology, GO_0032498)
Genes: NOD2

## regulation of centriole-centriole cohesion
Any process that modulates the extent to which the two centrioles within a centrosome remain tightly paired; may be mediated by the assembly and disassembly of a proteinaceous linker. (Gene Ontology, GO_0030997)
Genes: CEP250, CTNNB1, NEK2

## chondroblast differentiation
The process in which a mesenchymal cell, acquires specialized structural and/or functional features of a chondroblast. Differentiation includes the processes involved in commitment of a cell to a chondroblast fate. A chondroblast is a precursor cell to chondrocytes. (Gene Ontology, GO_0060591)
Genes: FGF13, FGF4, GDF5

## Golgi vesicle budding
The evagination of the Golgi membrane, resulting in formation of a vesicle. (Gene Ontology, GO_0048194)
Genes: GOLPH3, GOLPH3L, MYO18A

## lacrimal gland development
The process whose specific outcome is the progression of the lacrimal gland over time, from its formation to the mature structure. The lacrimal gland produces secretions that lubricate and protect the cornea of the eye. (Gene Ontology, GO_0032808)
Genes: FGF10, FGFR2, IGSF3

## propionate metabolic process, methylmalonyl pathway
Genes: MMUT

## negative regulation of protein autophosphorylation
Any process that stops, prevents or decreases the rate of the phosphorylation by a protein of one or more of its own residues. (Gene Ontology, GO_0031953)
Genes: ADIPOQ, CHORDC1, ERRFI1, MVP

## regulation of antral ovarian follicle growth
Any process that modulates the frequency, rate or extent of antral ovarian follicle growth. (Gene Ontology, GO_2000387)
Genes: ZP3

## mannoprotein catabolic process
Genes: EDEM1, EDEM2, EDEM3, MAN1B1

## regulation of norepinephrine uptake
Any process that modulates the frequency, rate or extent of the directed movement of the neurotransmitter norepinephrine into a cell. (Gene Ontology, GO_0051621)
Genes: POTEF, SNCA

## macrophage apoptotic process
Any apoptotic process in a macrophage, a mononuclear phagocyte present in a variety of tissues. (Gene Ontology, GO_0071888)
Genes: CTSL, IRF3, PLEKHO2

## regulation of fever generation
Any process that modulates the rate or extent of fever generation. (Gene Ontology, GO_0031620)
Genes: IL1B, PTGER3, PTGES, PTGS2, TNF

## negative thymic T cell selection
The process of elimination of immature T cells in the thymus which react strongly with self-antigens. (Gene Ontology, GO_0045060)
Genes: AIRE, GLI3, SHH

## methionine catabolic process
The chemical reactions and pathways resulting in the breakdown of methionine (2-amino-4-(methylthio)butanoic acid), a sulfur-containing, essential amino acid found in peptide linkage in proteins. (Gene Ontology, GO_0009087)
Genes: MAT1A

## regulation of cytotoxic T cell degranulation
Genes: CEACAM1, FCGR2B, NCKAP1L

## CAAX-box protein maturation
Genes: RAP1GDS1, RCE1, USP17L2, ZMPSTE24

## regulation of polarized epithelial cell differentiation
Any process that modulates the frequency, rate or extent of polarized epithelial cell differentiation. (Gene Ontology, GO_0030860)
Genes: AHI1, AJAP1

## hypothalamus cell migration
The directed movement of a cell into the hypothalamus region of the forebrain. (Gene Ontology, GO_0021855)
Genes: FOXB1

## positive regulation of neutrophil extravasation
Any process that activates or increases the frequency, rate or extent of neutrophil extravasation. (Gene Ontology, GO_2000391)
Genes: ADAM8, CD99, MDK, RIPOR2, XG

## tRNA C5-cytosine methylation
Genes: NSUN3, NSUN6

## positive regulation of adiponectin secretion
Any process that activates or increases the frequency, rate or extent of the regulated release of adiponectin from a cell. (Gene Ontology, GO_0070165)
Genes: C1QTNF3, HCAR2, PPARG

## AMP salvage
The chemical reactions and pathways resulting in the formation of adenosine monophosphate (AMP) from derivatives of it (either adenine, ADP or adenosine 3',5'-bisphosphate) without de novo synthesis. (Gene Ontology, GO_0044209)
Genes: APRT

## optokinetic behavior
The behavior of an organism pertaining to movement of the eyes and of objects in the visual field, as in nystagmus. (Gene Ontology, GO_0007634)
Genes: HOXA1, OPN4

## cellobiose metabolic process
Genes: LCT

## cytosine metabolic process
The chemical reactions and pathways involving cytosine, 4-amino-2-hydroxypyrimidine, a pyrimidine derivative that is one of the five main bases found in nucleic acids; it occurs widely in cytidine derivatives. (Gene Ontology, GO_0019858)
Genes: CDA

## bronchus development
The biological process whose specific outcome is the progression of a bronchus from an initial condition to its mature state. This process begins with the formation of the bronchus and ends with the mature structure. The bronchus is the portion of the airway that connects to the lungs. (Gene Ontology, GO_0060433)
Genes: BMP4, WNT7B

## regulation of reverse cholesterol transport
Genes: ABCA5


Collection: GO Biological Process Annotations 2025
